Set: negative regulation of interleukin-6 production
Species: Homo sapiens
Database: Harmonizome dataset GO Biological Process Annotations
Description: Any process that stops, prevents, or reduces the frequency, rate, or extent of interleukin-6 production. (Gene Ontology, GO_0032715)
Link: http://amigo.geneontology.org/amigo/term/GO:0032715
Set type: biological process
Association: gene-biological process associations from curated gene annotations
Measurement: association by literature curation

Genes (31):
- ARRB1 (arrestin beta 1)
- ARRB2 (arrestin beta 2)
- BANK1 (B cell scaffold protein with ankyrin repeats 1)
- BPI (bactericidal permeability increasing protein)
- C1QTNF3 (C1q and TNF related 3)
- C5AR2 (complement C5a receptor 2)
- CSK (C-terminal Src kinase)
- FOXJ1 (forkhead box J1)
- FOXP3 (forkhead box P3)
- GAS6 (growth arrest specific 6)
- GBA1 (glucosylceramidase beta 1)
- GHRL (ghrelin and obestatin prepropeptide)
- GHSR (growth hormone secretagogue receptor)
- IL10 (interleukin 10)
- IL36RN (interleukin 36 receptor antagonist)
- IRAK3 (interleukin 1 receptor associated kinase 3)
- KLF2 (KLF transcription factor 2)
- NCKAP1L (NCK associated protein 1 like)
- NLRC3 (NLR family CARD domain containing 3)
- NLRP12 (NLR family pyrin domain containing 12)
- NLRX1 (NLR family member X1)
- ORM1 (orosomucoid 1)
- PRG4 (proteoglycan 4)
- RABGEF1 (RAB guanine nucleotide exchange factor 1)
- SELENOS (selenoprotein S)
- TLR4 (toll like receptor 4)
- TLR9 (toll like receptor 9)
- TNF (tumor necrosis factor)
- TNFAIP3 (TNF alpha induced protein 3)
- TNFRSF1A (TNF receptor superfamily member 1A)
- ZC3H12A (zinc finger CCCH-type containing 12A)
